Phenotype: roof plate
Species: Danio rerio
Database: ZFIN single-gene phenotypes, by affected structure or process
Description: Multi-tissue structure that is the dorsal-most aspect of the developing neural tube.
Identifier: ZFA:0007058
Parent terms: is a anatomical entity; is a multi-tissue structure; part of central nervous system
Child terms with annotated genes: roof plate midbrain region (1); roof plate spinal cord region (3); roof plate rhombomere region (2)
Aspect: zebrafish anatomy

Genes whose perturbation gives this phenotype (1):
- rfx4 (regulatory factor X, 4): (cell amount) rfx4<uw8013/uw8013> ZDB-PUB-171216-6; (cell disorganized) rfx4<uw8013/uw8013> ZDB-PUB-171216-6

Further genes annotated to more specific terms (6):
- fgf22 (fibroblast growth factor 22)
- foxl2a (forkhead box L2a)
- mib1 (MIB E3 ubiquitin protein ligase 1)
- smo (smoothened, frizzled class receptor)
- sox3 (SRY-box transcription factor 3)
- zic6 (zic family member 6)
